# Elevated expression in head and neck cancer (cell line group)

Organism: Homo sapiens
Source: Human Protein Atlas

Genes (226):
- IRX4: (cancer enhanced, 9.7 nTPM)
- LYPD2: (cancer enhanced, 6.1 nTPM)
- ENSG00000289700: (cancer enhanced, 9.3 nTPM)
- KCNJ15 (potassium inwardly rectifying channel subfamily J member 15): (cancer enhanced, 20.7 nTPM)
- SACK1C: (group enriched, 4.2 nTPM)
- CXCL11: (cancer enhanced, 10.0 nTPM)
- SPRR1A: (cancer enhanced, 100.2 nTPM)
- DSG3: (cancer enhanced, 72.0 nTPM)
- FAM181B: (cancer enhanced, 2.7 nTPM)
- KRT9: (cancer enhanced, 3.0 nTPM)
- AMDHD1: (cancer enhanced, 65.1 nTPM)
- LGALS7B: (cancer enhanced, 2.3 nTPM)
- SPRR1B: (cancer enhanced, 225.0 nTPM)
- GJB5: (cancer enhanced, 51.5 nTPM)
- FAM25A: (cancer enhanced, 9.1 nTPM)
- SPRR2G: (cancer enriched, 10.9 nTPM)
- GNA15: (cancer enhanced, 43.1 nTPM)
- TMEM40: (cancer enhanced, 46.8 nTPM)
- KLK7: (group enriched, 31.1 nTPM)
- TLR2: (cancer enhanced, 11.0 nTPM)
- RPTN: (cancer enhanced, 1.3 nTPM)
- FAT2: (cancer enhanced, 50.9 nTPM)
- CXCL10: (group enriched, 8.1 nTPM)
- RTP4: (cancer enhanced, 11.7 nTPM)
- S100A7A (S100 calcium binding protein A7A): (cancer enriched, 6.4 nTPM)
- PI3: (cancer enhanced, 544.0 nTPM)
- TMEM26: (cancer enhanced, 1.5 nTPM)
- ECEL1 (endothelin converting enzyme like 1): (cancer enhanced, 13.8 nTPM)
- SFN: (cancer enhanced, 928.9 nTPM)
- PKP1: (cancer enhanced, 89.8 nTPM)
- TYMP: (cancer enhanced, 86.4 nTPM)
- SCGB1A1: (group enriched, 48.1 nTPM)
- FYB1: (cancer enhanced, 20.1 nTPM)
- WFDC12: (cancer enriched, 3.5 nTPM)
- TREM2: (cancer enhanced, 1.4 nTPM)
- CAPNS2: (group enriched, 15.3 nTPM)
- KRT6A: (cancer enhanced, 1413.8 nTPM)
- PGLYRP4: (cancer enriched, 7.3 nTPM)
- LAMC2: (cancer enhanced, 511.2 nTPM)
- DLK2: (cancer enhanced, 38.6 nTPM)
- KHDC1L: (cancer enhanced, 15.6 nTPM)
- DEFB4A: (group enriched, 3.7 nTPM)
- SERPINB12: (group enriched, 6.8 nTPM)
- SOX15: (cancer enhanced, 82.2 nTPM)
- SLC2A9: (cancer enhanced, 11.5 nTPM)
- KRT84: (group enriched, 6.3 nTPM)
- SPRR2F: (cancer enhanced, 2.1 nTPM)
- PPP1R14C: (cancer enhanced, 35.8 nTPM)
- TP63: (cancer enhanced, 125.5 nTPM)
- KRT15: (cancer enhanced, 469.4 nTPM)
- F3: (cancer enhanced, 655.6 nTPM)
- CFB: (cancer enriched, 34.6 nTPM)
- OLR1 (oxidized low density lipoprotein receptor 1): (cancer enhanced, 80.2 nTPM)
- S100A7: (cancer enriched, 469.5 nTPM)
- RNASE7: (cancer enhanced, 10.2 nTPM)
- SPRR2D: (cancer enhanced, 68.1 nTPM)
- SAA4: (cancer enhanced, 6.3 nTPM)
- A2ML1: (cancer enhanced, 13.2 nTPM)
- HCAR3: (cancer enhanced, 10.4 nTPM)
- CRCT1: (cancer enhanced, 5.5 nTPM)
- PADI3: (cancer enhanced, 19.1 nTPM)
- HES2: (cancer enhanced, 37.3 nTPM)
- PLCH2: (cancer enhanced, 22.4 nTPM)
- S100A12: (group enriched, 5.5 nTPM)
- TRAV39 (T cell receptor alpha variable 39): (group enriched, 3.3 nTPM)
- NR5A1 (nuclear receptor subfamily 5 group A member 1): (group enriched, 1.9 nTPM)
- IL36G (interleukin 36 gamma): (group enriched, 17.3 nTPM)
- PNLIPRP3: (group enriched, 6.3 nTPM)
- CERS3: (group enriched, 10.6 nTPM)
- SLC31A2: (cancer enhanced, 27.7 nTPM)
- LGALS9B: (cancer enhanced, 3.3 nTPM)
- FST: (cancer enhanced, 203.7 nTPM)
- KLK8: (cancer enhanced, 80.1 nTPM)
- GSDMC: (cancer enhanced, 3.2 nTPM)
- WNT10A: (cancer enhanced, 38.9 nTPM)
- TNFSF10: (group enriched, 121.7 nTPM)
- PROM2: (cancer enhanced, 80.5 nTPM)
- DUOXA1 (dual oxidase maturation factor 1): (group enriched, 21.2 nTPM)
- IL1B: (cancer enhanced, 177.9 nTPM)
- HSD17B3 (hydroxysteroid 17-beta dehydrogenase 3): (cancer enhanced, 1.1 nTPM)
- COL17A1: (cancer enhanced, 440.5 nTPM)
- S100A8: (group enriched, 730.8 nTPM)
- USH1G: (cancer enhanced, 2.9 nTPM)
- KRT5: (cancer enhanced, 3757.4 nTPM)
- SLC10A6: (cancer enhanced, 1.0 nTPM)
- SPINK7: (group enriched, 10.1 nTPM)
- TACSTD2: (cancer enhanced, 792.6 nTPM)
- DLL1: (cancer enhanced, 13.3 nTPM)
- CXCL14: (cancer enhanced, 209.2 nTPM)
- CBY2: (cancer enhanced, 1.1 nTPM)
- RTP3: (cancer enhanced, 3.7 nTPM)
- SLURP2: (group enriched, 12.8 nTPM)
- PTHLH: (cancer enhanced, 243.3 nTPM)
- SERPINB5: (cancer enhanced, 125.2 nTPM)
- KLK9: (cancer enhanced, 8.6 nTPM)
- IFI27: (cancer enhanced, 766.6 nTPM)
- FAM25G: (cancer enhanced, 2.9 nTPM)
- DUOX1: (cancer enhanced, 15.4 nTPM)
- S100A2: (cancer enhanced, 2632.4 nTPM)
- RHCG: (group enriched, 25.3 nTPM)
- SLC52A1: (group enriched, 3.5 nTPM)
- FOLR3: (cancer enhanced, 11.2 nTPM)
- FOXN1: (group enriched, 2.2 nTPM)
- WNT4: (cancer enhanced, 9.8 nTPM)
- TRIM29: (cancer enhanced, 155.4 nTPM)
- TINAGL1 (tubulointerstitial nephritis antigen like 1): (cancer enhanced, 328.7 nTPM)
- NTF4: (cancer enhanced, 13.9 nTPM)
- MMP12: (cancer enhanced, 1.3 nTPM)
- WNT3A (Wnt family member 3A): (cancer enhanced, 2.9 nTPM)
- TPH2: (cancer enhanced, 2.3 nTPM)
- KRT6C: (cancer enhanced, 14.4 nTPM)
- CLCA2: (group enriched, 29.1 nTPM)
- VSIG8: (cancer enhanced, 1.5 nTPM)
- IL1A: (cancer enhanced, 136.3 nTPM)
- IGFL1: (cancer enhanced, 34.3 nTPM)
- WFDC5: (group enriched, 5.0 nTPM)
- ST6GALNAC2: (cancer enhanced, 30.5 nTPM)
- S100A9: (cancer enhanced, 1157.4 nTPM)
- LY6D: (cancer enhanced, 319.3 nTPM)
- SPRR5: (cancer enriched, 2.2 nTPM)
- IVL: (cancer enhanced, 43.5 nTPM)
- LCE3C: (cancer enriched, 1.9 nTPM)
- GSTM5: (group enriched, 1.4 nTPM)
- SAA2: (cancer enhanced, 394.0 nTPM)
- GJB6 (gap junction protein beta 6): (group enriched, 45.4 nTPM)
- TMEM265 (transmembrane protein 265): (cancer enhanced, 27.6 nTPM)
- BNC1: (cancer enhanced, 29.8 nTPM)
- TRAV38-2DV8: (group enriched, 4.9 nTPM)
- CD14: (cancer enhanced, 9.9 nTPM)
- PAX9: (cancer enhanced, 21.5 nTPM)
- LOC128092248: (cancer enhanced, 1.2 nTPM)
- TRAJ49 (T cell receptor alpha joining 49): (group enriched, 6.5 nTPM)
- DUOX2: (cancer enhanced, 3.4 nTPM)
- LCE1F: (group enriched, 3.5 nTPM)
- SLURP1 (secreted LY6/PLAUR domain containing 1): (group enriched, 2.5 nTPM)
- RPL10L: (cancer enhanced, 11.2 nTPM)
- ARTN: (cancer enhanced, 57.7 nTPM)
- CCN6: (cancer enhanced, 4.9 nTPM)
- DEFB4B: (cancer enhanced, 1.3 nTPM)
- LOC128031832: (cancer enriched, 1.1 nTPM)
- SPDYC (speedy/RINGO cell cycle regulator family member C): (cancer enhanced, 3.9 nTPM)
- ANKRD65: (cancer enhanced, 18.1 nTPM)
- MMP10: (group enriched, 33.9 nTPM)
- LCE1C: (cancer enhanced, 2.3 nTPM)
- SERPINB13: (group enriched, 27.4 nTPM)
- TSKS: (cancer enhanced, 1.3 nTPM)
- KRTDAP (keratinocyte differentiation associated protein): (group enriched, 38.2 nTPM)
- MMP9: (cancer enhanced, 11.3 nTPM)
- UPK3BL2: (group enriched, 6.8 nTPM)
- XDH (xanthine dehydrogenase): (cancer enhanced, 13.0 nTPM)
- SERPINB4: (group enriched, 12.2 nTPM)
- IRF6: (cancer enhanced, 108.8 nTPM)
- LGALS7: (group enriched, 28.3 nTPM)
- NIPAL4: (cancer enhanced, 9.6 nTPM)
- LOC127933115: (cancer enriched, 5.8 nTPM)
- DSC3: (group enriched, 54.7 nTPM)
- ADRB2: (cancer enhanced, 50.9 nTPM)
- TP53AIP1: (cancer enhanced, 2.9 nTPM)
- RDH16: (cancer enhanced, 1.7 nTPM)
- CCDC88B: (group enriched, 5.7 nTPM)
- ANXA8L1: (cancer enhanced, 224.9 nTPM)
- SLC30A8: (cancer enhanced, 18.5 nTPM)
- RNASE10: (cancer enhanced, 3.6 nTPM)
- NUTM1 (NUT midline carcinoma family member 1): (group enriched, 1.3 nTPM)
- LYLDT1: (cancer enhanced, 1.9 nTPM)
- SERPINB3: (cancer enhanced, 24.1 nTPM)
- PRSS56: (cancer enhanced, 15.7 nTPM)
- GBP6: (cancer enhanced, 8.8 nTPM)
- SPRR4: (group enriched, 1.7 nTPM)
- LCE3E (late cornified envelope 3E): (cancer enriched, 7.0 nTPM)
- ANXA8: (cancer enhanced, 250.8 nTPM)
- CDSN: (group enriched, 1.4 nTPM)
- IL20RB: (cancer enhanced, 79.1 nTPM)
- KRT14: (cancer enriched, 2098.9 nTPM)
- GREP1: (group enriched, 6.4 nTPM)
- NKX2-8: (cancer enhanced, 9.1 nTPM)
- LHX5: (cancer enhanced, 1.5 nTPM)
- LCE2B: (cancer enriched, 1.5 nTPM)
- IL36RN: (cancer enhanced, 3.6 nTPM)
- DNASE2B: (cancer enhanced, 8.4 nTPM)
- SPRR2A: (cancer enhanced, 43.1 nTPM)
- LAMA3: (cancer enhanced, 161.4 nTPM)
- HCAR2: (cancer enhanced, 40.0 nTPM)
- MUC4 (mucin 4, cell surface associated): (cancer enhanced, 4.1 nTPM)
- PRMT8: (cancer enhanced, 1.6 nTPM)
- KRT6B: (cancer enriched, 104.9 nTPM)
- FGFBP1: (cancer enhanced, 386.0 nTPM)
- APOBEC3A: (cancer enriched, 5.4 nTPM)
- KLK14: (cancer enhanced, 6.4 nTPM)
- NGB: (cancer enhanced, 1.9 nTPM)
- GJB4: (cancer enhanced, 10.9 nTPM)
- CSTA: (cancer enhanced, 297.3 nTPM)
- MMP13: (cancer enhanced, 46.7 nTPM)
- LAMB3: (cancer enhanced, 438.1 nTPM)
- LOC128092246: (cancer enriched, 1.5 nTPM)
- KRT1 (keratin 1): (group enriched, 17.4 nTPM)
- GPR15LG: (group enriched, 7.5 nTPM)
- KLK5: (cancer enhanced, 188.7 nTPM)
- HEPHL1: (group enriched, 9.4 nTPM)
- ENSG00000258691: (cancer enhanced, 3.5 nTPM)
- FAM25C: (cancer enhanced, 2.9 nTPM)
- KRT17: (cancer enhanced, 2649.4 nTPM)
- SPRR2E: (cancer enhanced, 23.7 nTPM)
- CLXN: (cancer enhanced, 2.9 nTPM)
- SAA1: (cancer enhanced, 445.5 nTPM)
- TCHH: (cancer enhanced, 3.0 nTPM)
- TMPRSS11D: (cancer enhanced, 1.6 nTPM)
- AMTN (amelotin): (cancer enhanced, 13.6 nTPM)
- CALML3: (cancer enhanced, 56.5 nTPM)
- PGLYRP3: (cancer enhanced, 4.9 nTPM)
- SBSN: (group enriched, 19.6 nTPM)
- SPINK5: (cancer enhanced, 21.4 nTPM)
- C1QTNF12: (cancer enhanced, 3.5 nTPM)
- SAA2-SAA4: (cancer enhanced, 11.6 nTPM)
- GAST: (group enriched, 5.9 nTPM)
- GPR87: (cancer enhanced, 95.6 nTPM)
- CDH3 (cadherin 3): (cancer enhanced, 157.4 nTPM)
- KRT16: (cancer enhanced, 324.1 nTPM)
- SLC39A2: (cancer enhanced, 2.5 nTPM)
- P2RY12: (cancer enhanced, 3.0 nTPM)
- GJB2: (cancer enhanced, 104.9 nTPM)
- ASPRV1 (aspartic peptidase retroviral like 1): (cancer enhanced, 5.5 nTPM)
- TNFSF18 (TNF superfamily member 18): (cancer enhanced, 7.5 nTPM)
- ENSG00000282278: (cancer enhanced, 4.5 nTPM)
- LCE3D: (group enriched, 14.2 nTPM)
- SACK1A: (cancer enhanced, 76.6 nTPM)
